estradiol secretion
Bos taurus, Gene Ontology annotations

The regulated release of estradiol into the circulatory system.

Identifier: GO:0035938
Synonyms: oestradiol secretion
Parent terms: is a organic hydroxy compound transport; is a steroid hormone secretion
Aspect: biological process
Evidence codes: IDA direct assay

Genes annotated directly (1):
- INS (insulin): involved in, IDA (happens during lactation) PMID:15129009
